# PMC11040904__F6

Organism: Homo sapiens
Source: Harmonizome dataset PFOCR Pathway Figure Associations 2024
Set type: pathway
Association: protein-pathway associations extracted from figures in published literature
Measurement: association by literature curation

Positive regulatory pathways of PD-L1 mediated by other posttranslational modifications (Pathway Figure Optical Character Recognition, )

Genes (8):
PDIA5, HDAC2, ZDHHC9, ARF6, FASN, ZDHHC3, APC, EGF

Study: PMC11040904
Link: https://pfocr.wikipathways.org/figures/PMC11040904__F6.html
